Gene list: tail bud
Species: Homo sapiens
Database: Harmonizome dataset TISSUES Text-mining Tissue Protein Expression Evidence Scores
Description: The rapidly proliferating mass of cells at the caudal extremity of the embryo; remnant of the primitive node. (BRENDA Tissue and Enzyme Source Ontology, BTO_0001445)
Set type: tissue
Association: protein-tissue associations from automated text-mining of biomedical literature
Measurement: association by text-mining

Genes (256):
TBX6 ARHGAP5 CYP26A1 CDX4 WNT3A GDF11 ESR1 MSGN1 CSN2 CHRD CIBAR1 PGR MNX1 EVX1 HES7 CSN1S1 AREG MYOD1 ETV4 SLAIN1 RNF126 HOXD1 NMU SPRR1A CDX1
LFNG NOTCH1 BMP4 OVOL2 AXIN2 DNAJC12 MESP2 CDX2 PARD3B BMPER EVX2 FGF1 IRX2 GRIP2 DLL3 BTN1A1 NEO1 MYF5 FGF8 PCNA HOXB9 NOG ADAM19 DLL1 ESR2
FRS3 DHRS3 TGFB1 HOXD11 TDRD7 TDRD6 SYNJ2BP BRCA1 HOXB13 NTN1 NR6A1 TWSG1 HNF4A GPHB5 VGLL3 VGLL2 HES6 IGF1 RARG ARHGAP18 TBXT FZD1 LEF1 STARD13 ERBB2
FGFR2 MEOX2 UNCX WNT3 SHH FGFR1 HOXC5 CYP26B1 FGF10 TCF7L1 PAX3 MUSTN1 HOXB1 PARP3 FGF4 KIF5C KRT5 CTNND1 PCDH8 PKP3 VAX2 GPHA2 TNC MEOX1 CDH1
HOXC13 ID4 GDF1 EIF4A2 BMP3 TRIM15 TRIM10 SOX2 TBX15 ID2 MDK STAT5A TRIM26 MTHFD1L FN1 EZH2 KTN1 IGF1R BASP1 IDH1 CDH2 CSF1 ERBB3 SLC25A13 MARK3
FOXRED1 PTN SPRY1 SLC5A11 SIX3 LRP6 MMRN1 STK16 AKT1 HEY1 CHN1 RRAS2 HSPA4 HOXB6 LRP5 MT1G PTCH1 EGFR KRT6A CCND1 IRX1 CRIPTO XYLT1 FOXA1 ZFHX3
ALX4 TFAP2A ZIC3 HEYL FZD10 SEMA3B NEUROD1 PRLR VCAN MMP15 HOXA9 ID3 LGR4 CYP1B1 CITED1 TFAP2C EMILIN1 AXIN1 CNOT1 HOXD10 NANOG GLI1 GTF3A EPHA2 CDC25A
PITX2 CNTN1 TWIST1 CIRBP WNT5A MET IDH2 ELAVL4 PARP2 MSTN IRX3 KDM6A LINC00207 KDM6B DES SEMA3C RHCE ANKK1 FBLN2 TPM1 IRS1 KSR1 NR2C2 WNT5B FGF17
GATA3 FABP3 NDST1 HHEX SLC17A5 CCNB2 FGF6 FGF7 ELAVL2 TWIST2 WNT1 CNBP WNT6 IGFBP3 SPRY2 DPEP1 HOXA13 ZIC2 FZD2 SDCBP ETV5 VANGL2 GLB1 ARHGAP35 ATP6V0A1
TTPA DNTT SP8 RHD GATM CD3E IGFBP5 CSN3 DBT PABPN1 YAP1 CASP3 SPINT1 DHH BMP2 TYR LALBA ZHX2 ALDH1A2 FBLN1 SLC9A1 RUNX1 MCAT PRKG1 CDC42
DKK1 MST1 ISL1 PTF1A HOXB7 NME1
